hormone biosynthetic process (GO:0042446)
Homo sapiens, miEAA, GO Annotations indirect mature

microRNAs (23):
hsa-miR-101-5p, hsa-miR-30a-5p, hsa-miR-335-5p, hsa-miR-3613-3p, hsa-miR-3942-5p, hsa-miR-4437, hsa-miR-455-3p, hsa-miR-4674, hsa-miR-4703-5p, hsa-miR-4795-5p, hsa-miR-497-3p, hsa-miR-548ae-3p, hsa-miR-548ah-3p, hsa-miR-548aj-3p, hsa-miR-548am-3p, hsa-miR-548aq-3p, hsa-miR-548j-3p, hsa-miR-548x-3p, hsa-miR-577, hsa-miR-606, hsa-miR-6826-5p, hsa-miR-888-5p, hsa-miR-92a-3p
